PMC11107911-NIHMS1991150-supplement-Supplementary_Data.pdf-2-ESR2_ESR2
Homo sapiens, Harmonizome dataset Rummagene Transcription Factor Associations 2026

Study: PMC11107911
Set type: transcription factor
Association: gene-transcription factor associations from automated text-mining of biomedical literature
Measurement: association by text-mining

Genes (35):
- F3 (coagulation factor III, tissue factor)
- FAS (Fas cell surface death receptor)
- FGFR1 (fibroblast growth factor receptor 1)
- FOS (Fos proto-oncogene, AP-1 transcription factor subunit)
- FOXC2 (forkhead box C2)
- FOXO1 (forkhead box O1)
- FOXO3 (forkhead box O3)
- G3BP1 (G3BP stress granule assembly factor 1)
- GCH1 (GTP cyclohydrolase 1)
- GDF15 (growth differentiation factor 15)
- GJA1 (gap junction protein alpha 1)
- GLI1 (GLI family zinc finger 1)
- GSK3B (glycogen synthase kinase 3 beta)
- H2AX (H2A.X variant histone)
- HERC5 (HECT and RLD domain containing E3 ubiquitin protein ligase 5)
- HGS (hepatocyte growth factor-regulated tyrosine kinase substrate)
- HHIP (hedgehog interacting protein)
- HIF1A (hypoxia inducible factor 1 subunit alpha)
- HPN (hepsin)
- ICAM1 (intercellular adhesion molecule 1)
- IGF1R (insulin like growth factor 1 receptor)
- IGF2 (insulin like growth factor 2)
- IL10 (interleukin 10)
- IL17B (interleukin 17B)
- IL1A (interleukin 1 alpha)
- IL1B (interleukin 1 beta)
- IL5 (interleukin 5)
- IL6 (interleukin 6)
- INS (insulin)
- IRF1 (interferon regulatory factor 1)
- IRS1 (insulin receptor substrate 1)
- ITGAV (integrin subunit alpha V)
- ITGB1 (integrin subunit beta 1)
- ITGB3 (integrin subunit beta 3)
- MTOR (mechanistic target of rapamycin kinase)
